KLF8 (KLF transcription factor 8)
Homo sapiens, ChEA3 tissue library, heart

Content: genes co-expressed with the factor in samples of this tissue

Co-expressed genes (300):
UBN2, ZNF431, MAP3K4, CEP43, ZBTB25, CDKL5, KLRD1, ZNF793, CYB5R5, HELB, ZNF562, ORC2, GIGYF2, AGO3, PHC3, USP45, MDM4, TNRC6B, ZSCAN30, UBR5, SHISA9, MRPL42, N4BP2L2, MKLN1, TUT4,
ZDHHC15, CHD6, ANGEL2, ZNF445, ZNF26, MYO9A, INO80D, ZNF780B, ZNF426, HYKK, ZNF101, FAM221A, TCEANC2, ZNF483, SMAD2, RNF125, USP8, WDFY2, SPATA6, ZNF333, DDHD1, NKTR, BRAF, ZNF791, HNRNPA1P54,
NAPG, ASH1L, MPV17L, SLC60A2, TNRC6A, PLCB1, BRD10, CEP112, ANKRD17, ASB3, CCDC186, INPP4A, PRRG4, AGO4, ZNF283, ICE2, PAN3, ATAD2B, ZFP14, GK5, ZNF451, C6orf163, HERC1, MINDY2, AFF1,
SPG11, KIR3DX1, TMEM33, ZNF587, MTO1, MAGI3, SLC5A9, RUFY3, ANKRD26, UVSSA, ZNF780A, UBR2, TTC21B, SLC35A3, RBM26, ZNF37BP, NAA16, ZNF141, KRIT1, EMSY, HYCC2, CEP350, FAM135A, ZNF546, ZNF721,
OXNAD1, MTARC1, CRX, KRABD5, MBD5, ZNF234, ZNF493, DENND4C, ABCC9, FGD4, STK33, ZNF430, SPATA6L, NPFFR1, GPALPP1, ZNF788P, CCDC122, AKR1B15, ATRX, ZBTB8B, KMT2E, MTRFR, SLC25A16, OPHN1, BDP1,
NCOA2, HOOK3, TRMT10B, ZNF236, WDFY3, ZNF250, ACSS3, DENND11, ITGA6, SECISBP2, ELMO1, APPL1, TFDP2, PLEKHA3, ZNF595, ZNF91, POTEC, ESR1, MCM9, C8orf34, GPATCH2L, SCAF8, TMEM212, ANKAR, NHLRC2,
ZNF527, GTPBP10, ITK, HACE1, C4BPB, MTPAP, ZNF708, CTCFL, UBXN7, GON4L, LATS1, MAP3K2, KYNU, ZNF233, EPC1, ERCC6L2, ZNF568, RP11-767N6.2, TMCC1, FOXP2, CSPP1, GDAP2, LINC02210, TNRC6C, MRTFB,
PLXNC1, RPS20P22, PDE6A, FAM227A, ZBTB20, RAPGEF6, ZNF621, CNKSR3, RORA, CCDC30, ZNF782, DNHD1, MEIOC, CDK5RAP2, AL023806.1, TRPM7, PXYLP1, AGTPBP1, USP24, AKAP9, STK3, SMG1, SAG, PIK3C3, RAPGEF2,
RUFY2, FRY, SFMBT2, KANSL1, RAB11FIP1P1, KIN, COBLL1, MAPKAPK5, XIAP, PCDHA4, ZNF519, TENT2, ZNF33A, CMSS1, GLIPR1L2, TMEM213, RP11-169L17.3, LIFR, MYCBP2, CEP44, MYSM1, ZNF680, DYRK1A, ZBTB10, DDX6,
ZNF480, KALRN, ABI2, SMG1P3, LCLAT1, TMEM192, NPHP3, NCOR1, TRAPPC8, CEP95, STRN3, ZNF619, RBM28, OTULIN, ZNF507, PEX1, APOL4, MAGI1, EML1, PDS5B, DGKB, ARFGEF1, LINC02898, BMPR1A, RTTN,
ZC3H11D, ZNF44, KIF1B, ZNF554, ZNF7, BIRC6, CENPC, ZNF407, ANKRD44, SMYD4, RP11-536C10.3, ICA1L, DMTF1, RNF168, SLFN12L, DICER1, RGPD6, CEP85L, TRAPPC2, ATF7IP, HEATR5B, ZNF268, FADS6, ZNF429, RSBN1,
KAT6B, HEMK2, TMED8, RBM41, PAXIP1, LPP, OGA, PCM1, GSTO2, NIPBL, ZNF570, ZNF737, LRRC57, GRK3, ZBTB44, HINFP, NR2C2, EFCAB6, SZT2, SIDT1, MTMR9, RP11-454F8.2, USF3, AHCTF1, ZFP82
